Organism: Mus musculus
Source: Mouse Genome Informatics, Mammalian Phenotype annotations of single-gene genotypes

Genes whose perturbation gives this phenotype (2):
- Fgfr1 (fibroblast growth factor receptor 1): Fgfr1<tm2.1Cxd>/Fgfr1<tm2.1Cxd> PMID:10942429
- Foxi3 (forkhead box I3): Foxi3<em1Ybz>/Foxi3<em1Ybz> PMID:37041148

Further genes annotated to more specific terms (5):
B3glct, Gata3, Zic3, Chd7, Arb2a

Phenotype: craniofacial asymmetry
head or facial features that lack mirrored identity on either side of the median plane
Identifier: MP:0008863
Parent terms: is a abnormal craniofacial development
Child terms with annotated genes: facial asymmetry (6)
